Fetalliver
Homo sapiens, Enrichr library Human Gene Atlas

Set type: genes expressed above or below average in a tissue or tissue sample
Resource: http://biogps.org/downloads/

Genes (126):
A1CF, ABCA1, ABCA13, ACADSB, ACSL4, ADGRD1, ADH1A, ADH6, AFM, AFP, AK3L1, ALB, ALDH1L2, ALDH8A1, ANGPTL3, APOA2, APOB, APOH, APOM, ARG1, ASB12, ASCL4, ATP7B, C5, C9orf152,
CFHR2, CFI, CLDN1, CLEC1B, COL27A1, COL2A1, CP, CPB2, CPOX, CPS1, CYP3A7, DAAM1, DKFZP434J1815, DUSP9, EHHADH, ELOVL2, ERI1, F13B, F5, F7, F9, FGA, FGB, FGG, FGL1,
FLJ41856, FMO5, GAS2, GATA5, GC, GDF5, GFM2, GGCX, GLUD1, GLUD2, GYPB, GYS2, H19, HAL, HBZ, HMCN1, IL1RAP, ITIH2, KLKB1, KNG1, LAMA1, LARP4, LECT2, LEPR, LIPC,
LOC343052, LRRTM3, MAGEA13P, MAN1A1, MT1F, MT1G, MTFR1, NAALADL2, NR1H4, NYAP2, OR2T11, OTC, PAH, PALMD, PANK1, PBLD, PDXK, PHYH, PKD1L1, POU6F1, PROS1, RBP4, RIDA, RIGI, SCUBE3,
SELENOP, SEMA4G, SERPINA1, SERPINA7, SETD1B, SLC17A2, SLC22A9, SLC27A2, SLC2A2, SLC38A4, SLCO1B1, SLCO1B3, SNX12, SOAT2, SPP2, TDO2, TM4SF4, TSPAN12, TTTY12, UGT2B4, UNC93A, VAC14, XRCC5, YOD1, ZNF558,
ZSCAN4
